MP_ABNORMAL_STOMACH_WALL_MORPHOLOGY
Mus musculus, MSigDB 2026.2.Mm, Mammalian Phenotype Ontology

any structural anomaly of the layered structure that makes up the stomach, consisting of a serous coat, a muscular coat, a mucous membrane, and other tissue layers in between

Exact source: MP:0010783

Members (77):
- Car2
- Fut7 (fucosyltransferase 7)
- Cckbr (cholecystokinin B receptor)
- Neurog3 (neurogenin 3)
- Cyld (CYLD lysine 63 deubiquitinase)
- Ccpg1 (cell cycle progression 1)
- Rnf43 (ring finger protein 43)
- Snx10 (sorting nexin 10)
- Cybb (cytochrome b-245, beta polypeptide)
- Mcoln1 (mucolipin 1)
- Atp4b (ATPase, H+/K+ exchanging, beta polypeptide)
- Sec23b (SEC23 homolog B, COPII coat complex component)
- Gkn2 (gastrokine 2)
- Sst (somatostatin)
- Kl (klotho)
- Ttc7 (tetratricopeptide repeat domain 7)
- Smad4 (SMAD family member 4)
- Erbb3 (erb-b2 receptor tyrosine kinase 3)
- Tff1 (trefoil factor 1)
- Agr2 (anterior gradient 2)
- Hhip (Hedgehog-interacting protein)
- Gdf11 (growth differentiation factor 11)
- Gata3 (GATA binding protein 3)
- Ctsd (cathepsin D)
- Hnf1a (HNF1 homeobox A)
- Fgf10 (fibroblast growth factor 10)
- Il6st (interleukin 6 signal transducer)
- Slc26a9 (solute carrier family 26, member 9)
- Vsig1 (V-set and immunoglobulin domain containing 1)
- Car9
- Atp4a (ATPase, H+/K+ exchanging, gastric, alpha polypeptide)
- Slc9a2 (solute carrier family 9 (sodium/hydrogen exchanger), member 2)
- Nos1 (nitric oxide synthase 1, neuronal)
- Kcnq1 (potassium voltage-gated channel, subfamily Q, member 1)
- Smad1 (SMAD family member 1)
- A4gnt (alpha-1,4-N-acetylglucosaminyltransferase)
- Thbs1 (thrombospondin 1)
- Gpx7 (glutathione peroxidase 7)
- Nkx6-3 (NK6 homeobox 3)
- Pgc (progastricsin (pepsinogen C))
- Plg (plasminogen)
- Tff2 (trefoil factor 2 (spasmolytic protein 1))
- Krt4 (keratin 4)
- Inha (inhibin alpha)
- Aire (autoimmune regulator)
- Keap1 (kelch-like ECH-associated protein 1)
- Slc4a2 (solute carrier family 4 (anion exchanger), member 2)
- Cldn18 (claudin 18)
- Trim50 (tripartite motif-containing 50)
- Shh (sonic hedgehog signaling molecule)
- Iqgap1 (IQ motif containing GTPase activating protein 1)
- Tgfb1 (transforming growth factor, beta 1)
- Atp2a2 (ATPase, Ca++ transporting, cardiac muscle, slow twitch 2)
- Cntn1 (contactin 1)
- Hrh2 (histamine receptor H2)
- Rag2 (recombination activating gene 2)
- Wipf1 (WAS/WASL interacting protein family, member 1)
- Ezr (ezrin)
- Gast (gastrin)
- Kcne2 (potassium voltage-gated channel, Isk-related subfamily, gene 2)
- Trp63 (transformation related protein 63)
- Spdef (SAM pointed domain containing ets transcription factor)
- Dcn (decorin)
- Slc9a4 (solute carrier family 9 (sodium/hydrogen exchanger), member 4)
- Pdx1 (pancreatic and duodenal homeobox 1)
- Ppt2 (palmitoyl-protein thioesterase 2)
- Runx3 (runt related transcription factor 3)
- Sharpin (SHANK-associated RH domain interacting protein)
- Ocln (occludin)
- Kitl (kit ligand)
- Cep135 (centrosomal protein 135)
- Foxl1 (forkhead box L1)
- Sytl2 (synaptotagmin-like 2)
- Nfkb2 (nuclear factor of kappa light polypeptide gene enhancer in B cells 2, p49/p100)
- Slc9a1 (solute carrier family 9 (sodium/hydrogen exchanger), member 1)
- Bhlha15 (basic helix-loop-helix family, member a15)
- Grhl3 (grainyhead like transcription factor 3)
